Organism: Mus musculus
Source: CellMarker 2.0
Tissue: Skin
Condition: normal

Marker genes (4):
- Cd163 (CD163 antigen): experiment (PMID 31201094)
- Cd209a (CD209a antigen): experiment (PMID 31201094)
- Mrc1 (mannose receptor, C type 1): experiment (PMID 31201094)
- Selenop (selenoprotein P): reported as Sepp1; experiment (PMID 31201094)

Cell type: Regulatory M2-like Macrophage, Skin
Papers: A Subset of Skin Macrophages Contributes to the Surveillance and Regeneration of Local Nerves. Immunity 2019 (PMID 31201094)
